GO term: cytoplasmic streaming
Species: Caenorhabditis elegans
Database: Gene Ontology annotations
Description: The directed flow of cytosol (the liquid component of the cytoplasm) and the organelles it contains.
Identifier: GO:0099636
Parent terms: is a intracellular transport
Aspect: biological process
Evidence codes: IMP mutant phenotype

Genes annotated directly (3):
- cls-2 (Protein CLASP-2;TOG domain-containing protein): involved in, IMP PMID:12885567
- fog-2 (F-box domain-containing protein): involved in, IMP PMID:19502484
- glp-1 (glp-1/Notch intracellular domain): involved in, IMP PMID:19502484
